microRNA set: ZNF506
Species: Homo sapiens
Database: miEAA, miRTarBase mature

microRNAs (2):
- hsa-miR-26a-5p
- hsa-miR-30c-5p
